TBC1D16 (Homo sapiens): relations recorded in curated interaction databases

TBC1D16 interacts with CTSC (IntAct/BioGRID) [PMID 26496610]; EIF3E (IntAct/BioGRID) [PMID 26496610]; GABARAPL1 (BioGRID) [PMID 22354992]; HDAC6 (IntAct/BioGRID) [PMID 26496610]; HNF4A (BIND) [PMID 14988562]; KRT40 (BioGRID) [PMID 25416956]; KRTAP10-5 (BioGRID) [PMID 25416956]; KRTAP10-8 (BioGRID) [PMID 25416956]; KRTAP10-9 (BioGRID) [PMID 25416956]; KRTAP3-2 (BioGRID) [PMID 25416956]; KRTAP4-12 (BioGRID) [PMID 25416956]; KRTAP5-9 (BioGRID) [PMID 25416956]; MAP1LC3A (BioGRID) [PMID 22354992]; MOV10 (BioGRID) [PMID 22658674]; NOTCH2NLA (IntAct/BioGRID) [PMID 25416956, 31515488]; NXF1 (BioGRID) [PMID 22658674]; PSMA3 (BioGRID) [PMID 25416956]; RGS17 (BioGRID) [PMID 25416956]; RGS20 (BioGRID) [PMID 25416956]; RIGI (BioGRID) [PMID 32513696]; SHMT2 (BioGRID) [PMID 22658674]; SYNE1 (BioGRID) [PMID 26496610]; SYNE2 (IntAct/BioGRID) [PMID 26496610]; TIMELESS (IntAct/BioGRID) [PMID 26496610]; TNS2 (BioGRID) [PMID 25416956].
TBC1D16 interacts with TOP3B (BioGRID) [PMID 35748872]; TRAF1 (BioGRID) [PMID 25416956]; TRIM25 (BioGRID) [PMID 29117863]; TTLL6 (IntAct/BioGRID) [PMID 26496610]; VIRMA (BioGRID) [PMID 29507755].